Gene set: ES-WA7 Cells
Species: Homo sapiens
Database: Harmonizome dataset Roadmap Epigenomics Cell and Tissue DNA Methylation Profiles
Set type: cell type or tissue
Association: gene-cell type or tissue associations by differential methylation of gene across cell types and tissues
Measurement: DNA methylation by bisulfite sequencing, MeDIP-seq, or MRE-seq

High dna methylation (779):
ELMO1, DNAH14, CAVIN1, ST6GAL1, SLC35A4, PADI1, GABBR2, CCDC40, EHHADH, FASN, PEMT, LOC389705, LOC100134868, MEOX1, SLC38A10, METRNL, CLHC1, LINC02693, LOC115110, ZNF763, CSDC2, WWC3, ATP6V0A4, SYNCRIP, TCEAL6,
PIGR, HCAR2, ZMIZ2, AGBL2, TSNAX-DISC1, ZNF562, TK1, P4HB, SLFN12L, UPF1, PECAM1, TRAPPC6A, ACOT4, GPR85, MCRIP1, FLJ30679, HMGA2, POLH, AQP12A, MED13L, WASF2, AFAP1, NKPD1, ZNF878, TEX2,
TRMT61A, OGT, SPINT2, FN3K, RPL27, CHP2, CFAP161, GDPD5, PIK3AP1, CCT7, TCP10L3, SERF2-C15ORF63, AGBL1, TNIP2, SEC61G, FCER2, RERE, SLX4, TTLL11, EML2, AK9, CYB5R3, GAS7, ENGASE, CNN2,
NUPR2, AP1B1, PKD1P1, CDK3, DDX39A, IL17F, SLC1A3, ENTPD8, DGCR5, SLC22A23, ASIP, SLC6A18, SLC43A2, ZNF324, SPATA31F1, TMEM258, TCEAL2, FAM27B, B3GALNT1, PUS7L, IRAK4, ZNF829, CHMP6, RNF157, RRAS,
ZNF691, CRSP8P, ARHGEF7, TMEM209, RC3H1, CXADRP3, KLHL27, KLK13, PFAS, ABCC6, DNAJA4, AOX2P, FAM110B, ADCY6, CDK5RAP2, TOM1L2, FOXP3, ENTPD1, FBLN1, HIGD2B, NISCH, FLNA, ALDH8A1, RGS19, TAF7L,
AGO2, TBL2, ZFP3, MSH2, PHKG2, CLIP1, KCNK12, ACCSL, PITPNM2, MYO18A, FAM184A, SPNS3, PRXL2B, NPFFR1, SARDH, IGFALS, ALG1L9P, PKHD1, HCFC1, ARHGEF33, MTCL2, ITGAE, ZNF426, ALPK2, IFITM5,
CHEK2P2, LORICRIN, WWOX, AMIGO3, MYLK, CCT6A3P, GRAMD4, CRMA, COASY, BICRA, MC5R, PRSS46P, LINC00663, KRT80, ESS2, CCM2L, NARS2, RAC1, RBP3, POM121C, LOC652276, CA5BP1, LOC644172, DYM, DZIP1,
GPR137B, H1-10-AS1, MOB4, DUSP22, RBFOX3, TESC, ARRDC1, RNF17, PIAS4, LINC00163, NCOA6, PNMT, ZNF253, CPT1C, MIR369, MVD, HSPE1-MOB4, KXD1, AQP12B, TSSK1B, ACP7, ZNF596, GABRB2, RGS7, ELOA3P,
FZD9, FLJ36000, CASKIN2, ARFGEF2, ZNF788P, SLC25A47, ZNF454, BAIAP2, FEM1A, TCL1A, GRN, LOC644189, PHF2, WNT9A, LRRC8A, ATG9B, ENOX1, EIF3CL, ZNF205, BMP15, SRMS, UBE2I, LOC283856, DISC1, FAM187A,
KIAA1614, SPEN, CARD11, DLG5, CRHR1, SORBS2, ZNF354C, SLC2A4, MEIS3P1, SORCS1, FAM153A, BDKRB1, MLLT1, DPH6-DT, ACAD9, GPNMB, RAB11FIP1, GALP, CAMK1D, SLC22A8, ATP1A3, PLA2G6, F9, CD7, CST6,
AGMAT, DNAJC16, LRRC45, ZNF619, SIRT7, DPY19L2P1, CACNA1G, TSSK6, CNOT12, MST1L, RFNG, TLR9, WBP2, BCL2L10, FRMPD4, HDAC11, RTN4RL1, KRABD4, PWP2, LGALS7B, LOC100507391, CCZ1B, BAIAP2-DT, AVPR2, MOK,
MFAP4, SLC34A3, TM9SF2, TMEM179, OTUB2, PPP1R3C, SH3TC1, JUP, WHAMMP2, PREX1, SMO, POLR3GL, KLC3, DIO2-AS1, LOC100132077, KLHL34, PRKCSH, RAP1GAP2, MIR941-1, PTTG1IP, CCDC126, LINC02913, ZNF510, QSOX2, SIK1,
ZNF665, RFESD, NF2, ZNF69, FAM78A, LOC100131691, JMJD6, ATP6V1H, DECR1, GP9, RUFY2, GRIN2A, ATCAY, ACOT2, KRT15, TPTE2, PARD6G, MYO1C, MIR600HG, H2BW1, GREM2, JCAD, GJC1, LNP1, ADGRE1,
ZC3H12B, RAET1L, ZNF232, HIPK4, CCDC80, MAGEA11, HSFX2, KNCN, SLC4A1, PABPC3, NEIL1, TGFBI, POLR1B, CBX2, MAGEA9B, RAC2, LOC100128885, EHD1, TAF15, COL9A3, PLD6, ATP2B3, RFX4, ZNF737, DPH1,
CA5A, GPRIN1, ECH1, SEC63, MYBPC3, ALDH3A2, KDM5C, CACNG2, ARPP21, LOC200772, INTS4, PNMA5, LOC100507351, LIMS1, FAM53B, RHBDL1, SIGLEC7, NECAB2, NSG1, OTUD6A, MYADML, MIR1237, ABO, RNF32-DT, USP4,
ANKRD20A3P, CLUH, RGS6, GFRA4, ACSL5, PRSS3, ZNF568, LOC100507651, RPTOR, MIR4673, LOC441601, RBFADN, MIR1180, CPED1, ZNF707, LCN6, RAB11FIP4, ADGB, PDE10A, SGSM3, TMEM229B, DAW1, PYGB, DMRTC1, ZNF283,
FUNDC1, LRG1, LRP5L, RBAKDN, C1QL4, EID3, LRWD1, CIMIP2C, TRIM4, CYP4F22, FLNB, GALNT12, CYBA, IFNLR1, MYBBP1A, FMOD, DNAH17, PAQR4, LINC00485, SACK1C, FSCN2, HPF1, QTRT1, EEF1AKMT2, FAM201A,
POLRMT, TF, POLR2L, QTGAL, ANKRD33B, VPS11, CTNNA1, ZNF274, MRPL43, NFATC2, LOC100128593, AGBL5, HSF2BP, PLEKHG4B, GRIK3, AGGF1, XRCC1, DNAJC15, MOV10L1, CHAD, MIR4321, GGT6, NIBAN2, CRLF3, NMRAL1,
SLC66A1LP, KBTBD12, DAPK3, EFNB2, KLHL17, MARK2, PCDHB3, VARS2, MVK, ACOT1, SYN3, ZNF648, MIR372, TNFAIP8, TIFA, ZCCHC4, RARA, SMAD7, KRT27, ZPBP2, LRRC3C, ANKRD30B, YY1AP1, DAP3, ADAMTS7,
LOC100505715, UNC79, ZNF573, ZNF521, EEF1AKMT3, LINC00865, LRP1, TRIM31, ZNF682, FAM182B, AGTRAP, PMEPA1, CCDC85C, HSPG2, PVALEF, ANO7, RNF222, ZBP1, MAPK11, ACVRL1, WDR81, OPTN, PTBP2, SLC6A4, RDH13,
SFI1, ZNF816-ZNF321P, ZNF658, SUV39H2, CASR, EMILIN3, NHLRC3, GP5, LRRC24, LCN10, SLC25A34, AKT1, NOTCH1, NOTUM, LDLRAD4, KIAA1191, ACAD10, SLC9A8, EHD4, METTL26, ZNF286A, ITPR3, SSU72, PDCD6, CSGALNACT1,
ALLC, PCDH8, SLC25A10, ZNF177, LOC100287010, PDIA2, TMEM33, AHI1, ALG12, CYP2E1, MIB2, NXPE3, CLCN2, ZNF440, MUC17, UBL3, SPTAN1, PPP1R35, ZFYVE26, GOLT1A, ZNF491, ADAM23, ARCN1, CHSY1, SALL2,
CC2D1A, GXYLT2, ADSS1, FAM153B, KRT18P55, OBP2A, ZNF48, ZNF540, TIMD4, KCNK7, SDK2, ASGR2, CIMIP2A, LSP1, UNC119B, SBSN, NIPSNAP1, LOC574538, TRIM58, TAB2, BYSL, BEST2, EFCAB6, URB1, MYCN,
AKAP12, LETM2, SGSH, TRAPPC12, RPL13, AANAT, CFAP251, AP3S2, SLC26A11, SMARCAD1, HSPA2, KRT32, GP1BA, SPEM2, PHEX, BRDT, HRCT1, NFAT5, SMC1A, S1PR5, BRD3, SH3BP4, C3orf70, TRAP1, LENG8,
SPOUT1, TRIL, GPR32, ATPAF2, VMO1, MED25, ETV3, VSX2, SLC9A7, TBC1D3, PLEKHA6, ST3GAL1, DPY19L2P2, DKFZP434J0226, MYCBPAP, AOC2, SS18L2, ABL2, GPR84, CIBAR1-DT, SEMA4G, PI4KA, ZNF511, NTSR1, LIMD1,
UBXN6, PIGT, TSR3, LINC00642, SHPK, TBC1D3P2, STXBP5, PCSK4, ITPKB, LOC100130238, CAMKMT, LINC00898, TBX21, CANT1, FKRP, DHX34, POU6F2, NIPAL3, PKLR, BICD1, ABCG1, TMA7, TNS4, KRT3, NOL3,
XYLT2, DTX3L, OFD1, FAM117A, ANKRD65, TAS1R2, RIBC2, SLC6A3, RRBP1, LOC286059, SIRPA, WNT3, BMP8B, FOSL2, TBL1X, LOC646743, PAQR6, CYP2A7, TAS1R3, LINC00924, ARRDC3, ARL16, TREX2, CTBP1, IFT140,
BIK, PRSS33, HDHD5, BRF1, PTPRE, CCL28, ITGBL1, OXNAD1, RRN3P3, TBC1D25, PARP15, LOC100129520, NPY, EP300, KCNS2, NKD1, ELANE, ICAM1, ZNF24, ANK1, CASTOR3P, MYO18B, NOP14-AS1, MLH1, DNAJC13,
PDXDC1, ZNF37A, NOP14, MAD1L1, ISLR2, KHSRP, UMOD, LRRC55, LCN2, UBE3A, LINGO3, TMEM131, ZZEF1, AGPAT1, ZNF790-AS1, ITPR2, ACADVL, CDKAL1, NKAIN4, MAGEB17, USP9X, CELSR2, SVOPL, CIZ1, SUSD2,
NLGN4X, RXRA, FSTL3, PIWIL1, PMS2, FERMT3, ERCC2, ARPC1A, BCORL1, GJD4, MYO15B, CEP78, PDE11A, ZNF740, GNA12, MYOCD, TIMM44, ARPIN-AP3S2, CR1L, MGC16025, SLC9B1, ALPI, ACTL7B, DUSP26, RSPH6A,
PPIA, RBM45, UNC5A, DNAJC5, BAP1, MYO9B, E2F7, CRK, CGAS, LRIF1, FBXL2, TRAPPC9, CYP2R1, HMGA1P7, CAMKK1, CYLD, ARID3C, ZNF677, RPS27A, ITIH1, RHPN1, NAXD, MRPL21, ADCY3, TRPV2,
SLC8A2, STON1-GTF2A1L, FOXN4, DTX2P1-UPK3BP1-PMS2P11

Low dna methylation (1248):
RWDD2B, CMTM1, DPH6, FNBP4, LINC00654, GINS2, CLPSL2, NICN1, AMT, TMEM17, TPTE, ZNF747, SNCG, LINC00379, LOC100240735, HMGB2, ATP8B5P, FANCE, CDX2, KLK6, SLITRK3, ABRAXAS2, SFN, MEX3A, MAL,
F11, KLK8, SEMA3A, ASPDH, HPDL, KLK9, DYNLT4, HRK, FBXL19, PNLIPRP1, LOC729732, DACH1, RAB26, CYP1B1, TBCK, SP9, MLLT3, DRD3, PAMR1, H2BC14, DLGAP5, RAB24, SUSD3, TPRG1, TIMP4,
CACNG7, SLITRK5, SCYL1, CEBPB, STARD10, RANGRF, PLEKHG5, TSPAN16, SLC25A35, TMEM240, SEPHS2, BTN1A1, MIR1914, SLC30A2, CKLF-CMTM1, HOXB4, ZNF300, SLC46A2, CLCNKA, FGF18, FUT4, SRGAP2, INVS, CST3, TCP10L,
CAVIN3, FBXO44, ZNF295-AS1, DZANK1, SDF2L1, TMA16, CACNG8, PAQR9, SGPP1, SNHG32, NPTN, FNDC4, TPM2, BANK1, MAMLD1, MRPS9, ARC, UBLCP1, CPAP, MIR210HG, MIR210, UNCX, H1-4, EVA1A, MIR943,
LHX1, ACADL, CBX4, HPN, UBE2S, ATP2B1-AS1, H1-0, CTSH, TCAF1, TMEM190, CWH43, VAT1, RASD2, FZD10, SLC1A1, AQP4, CHST15, PPP2R3C, CATSPERT, MGAT2, GPR27, KANSL1-AS1, C1QL2, CLN8, FGF7P3,
GTF2IRD2, AKAP7, PROB1, NUDT8, PIWIL4, SMYD4, FOXH1, TCL1B, CDC14B, EPS8L1, FAM168A, COL6A4P2, PRRT1, EOLA2, LRRC3, KCNE2, SAMSN1, SMYD2, CAPS2, USP42, CIBAR1, PLD2, EPOR, EXOG, H1-1,
KCNQ3, ATP1A2, ZNF234, CRACDL, KIFC2, MC2R, HLA-DPB2, EN2, ATP4B, UGT3A1, NAPB, NOL6, PSMC3, MUC3A, MPDU1, NEUROG2, MUC3B, HPS3, SOX18, SOX15, B3GAT2, CSGALNACT2, IL25, GADD45B, ANKRD46,
CHRM5, SHTN1, GRIA3, BRSK1, CDK14, LOC100131496, IL31RA, SP6, TSPAN6, NR3C2, LINC00475, ATIC, DIS3L2, LINC00927, NCALD, TCEAL4, SOCS3, LUZP1, EOLA2-DT, ACAD8, ABLIM1, MANEAL, FOXE1, KCNE5, ST20,
ST20-MTHFS, FOXF2, WDR18, UBE2Z, FBXO32, RCC1, DCTN5, GABPB1-IT1, GABPB1-AS1, GABPB1, DACT1, PALB2, UBE2MP1, GPHN, RBM25, EDA2R, RCN1, SLC23A1, C16orf95, IL17REL, SOWAHC, MYEOV, FLJ22184, LILRB3, LY6E-DT,
PUM2, BCAT1, MAST4, MAGEF1, MIR4492, FASTK, KNTC1, GLDC, NFE2L3, HOXA11-AS, CFAP95, ATG13, GNPTG, PIK3C2A, GLRX5, KRT82, GTSE1-DT, GGT5, PABPC1, WNT5A, ZNF628, PENK, PNPLA4, MRPS34, LINC00629,
KLF12, NDFIP1, CLN6, GPC4, SNRNP27, RPP25, MRPL45, KLHL35, STK26, TENT4A, LOC643406, C10orf71, WDR86-AS1, LRFN4, LINC00616, LRP2, FRG1BP, NT5C3B, VSIG10L, PLEKHH3, CUL1, HOXB13, SPATA2L, ARMC8, SUGT1P1,
TBX5, ADM5, OVOS2P, ASIC1, ST8SIA4, SOS2, MGAT4C, STAG2, MIR99B, MIRLET7E, RAB9B, HOXB9, MORN3, ZYX, PYY2, JUNB, ANXA5, GPR108, ACOX1, OTUD7B, GPR88, RAPGEFL1, ADGRB2, ELP2, STK35,
UBA1, FAM110A, ZSCAN5B, FUCA2, CIMIP5, LAMP5, ARHGDIA, TTC6, REPS2, HAAO, DNASE1L3, PAX9, KIRREL2, PITPNA, NRL, CRIP2, SDR16C5, TIGD7, TPGS1, SNX11, LOC100134368, IBA57, MIR548AI, ABCA11P, MGC12916,
CCDC140, IDH1, TPD52, GAN, NYAP1, IDH1-AS1, MYPOP, LOC643201, PIGN, P4HTM, C19orf67, ZNF721, NR4A3, SYNGR3, TP63, FLJ44511, DGKG, MCTP2, LOC283710, MAGED2, PTH2, TMED8, KCNK1, PHLDA3, GPR39,
NR2E3, CNOT3, RAB9A, FAM181A, C19orf33, NEK5, NDUFAB1, DGCR6L, GNG8, ACHE, CFD, LPAR2, LOC339874, PIP4K2C, LENG9, NUDT16L2P, LINC00926, CHCHD10, PCBP4, MARCKS, ARHGAP31, KCNC4, RPL3, TOR3A, ANKDD1B,
SCGN, MAFA, LINC00842, CNKSR2, MSL3B, CRABP1, ANKRD24, RAD51D, TMEM278, UXS1, FBXW4P1, NEO1, SLC43A1, TRIM2, ZNF611, GATA3-AS1, MEX3B, FABP5, MRPS2, RHBDF1, C2orf72, SMS, APOL3, TRIM14, ZNF776,
COL12A1, CCER1, CMTM6, MICA, PTPRU, CHODL, PSMG4, FOXJ1, ADD2, TRH, ARL4C, PIP5K1A, BTN2A2, CHRDL1, SLC6A8, CNTROB, LINC00265, POM121L12, LRRC2, SLC26A6, VWA7, HOXB-AS1, NXT2, GPR3, TP53TG1,
GPR6, CROT, FAM13A, BRWD1, EMX2OS, LAMC2, ITPR1, TM4SF4, MIR4656, HEIH, MIR4726, LINC00847, MKI67, PLD4, SLC39A14, IER5, C19orf25, SORBS3, SUPT16H, FAT4, NRXN1, GALNT8, HNRNPH1, NRM, GOLGA6C,
RBBP8NL, ECT2L, PIH1D1, EIF2AK4, MRPL20, ALDH16A1, TUBG1, RETREG3, LOC100289511, INPP5A, APC2, SNRPB, LEFTY2, C3P1, RBMS3, PDXK, YDJC, SF1, SELENOM, SMTNL2, ANKRD33, CATSPERQ, KCNA3, PAK3, ASAP3,
RPP21, ELK4, TRIM39-RPP21, BCL2L1, KIRREL3-AS3, INTS4P2, NEUROG1, SLC25A1, GOLGA7, CBR1, ESYT3, SMIM19, TCEANC, TMEM52, PXMP4, GRASLND, DNPH1, CCDC169-SOHLH2, AIF1L, RNFT2, SOHLH2, GADD45GIP1, PRICKLE2, GBA3, KLHL13,
DERL3, F11R, TYW2, GJB6, LOC643339, CCDC124, VAC14-AS1, SLITRK4, KAZALD1, KLHL1, CNNM2, HOXD3, GMPPA, LOC389906, CYP27C1, TSR1, C10orf67, ANKRD30BP3, PLEKHF2, PRR11, DCLK2, LOC153684, TLR2, LAMA1, KCND3,
CRIPTO, ZNF414, TIGD5, SYT6, PAPPA, PIK3C2G, MTRF1L, RAB6B, RASL10B, SH3GLB2, NKX2-4, IL1RAP, NFKB1, PROZ, AURKC, HELQ, SERPINF1, FTCD, SOWAHB, LY9, VSTM2L, INSM1, RASAL3, GNG12-AS1, DPM1,
EXOC3-AS1, KLHL5, FLJ13224, THOC6, TNFAIP1, CRH, ITPKA, CCDC34, CHN1, SLC35A2, MIR149, LIN28B, ENO2, HLX, ONECUT1, TBX20, PHAX, ENTREP2, GRIA4, NUP42, UGT3A2, PNPO, MTHFR, RP1L1, NAT16,
SLC35B4, ZNF738, PDE4C, DMRTB1, TESMIN, IFT20, GPR137, TOB1, ZNF775, TTLL1, EGR4, HHIPL2, VSX1, RIPOR1, B4GALNT2, ELAVL3, L3MBTL4, TMEM150C, HOXB6, SNRPC, ABHD8, RHBDD3, GJB3, MAZ, SLC35C1,
GRAMD1B, LINC00210, CNTNAP5, BOD1L2, TBC1D14, LINC00320, LOC145783, ZC3H4, SELENOT, C1orf35, MLLT6, TRIB2, ELMO2, FEZ1, UNG, IRS2, SLC22A31, DUSP5, RASSF8-AS1, RASSF8, SELENOV, SYAP1, IGSF1, TSC22D1, TNIK,
KIF15, RNF128, RAB3IP, SLC25A24, CTNNA2, RBM24, KIAA1143, GPR68, CLEC4G, CPOX, RCCD1, PRR18, DIDO1, SEC31B, APOL5, HBEGF, GRK3, CAP2, ZNF589, SH3KBP1, CTHRC1, IDH3B, FOXB2, SSUH2, ACP6,
FGF3, DLGAP2, PDS5A, H3C14, TMEM238, KAT6B, LOC401296, NFIL3, IFITM3, QKI, ZCCHC12, EPB42, CRYL1, HOXA13, UBQLN1, PDE8A, RAB6D, NDUFA10, FRAS1, PLA2G2E, SPNS1, FBXO2, HTRA4, KCTD10, RREB1,
CCDC85A, HOXA4, TOMM7, KCNIP3, FTMT, RAI2, SLX4IP, AIFM3, PDE6G, RASL11B, SERF2, MIR33B, JAK2, FOXA1, EXTL1, FBRS, PRAP1, HOXD9, FPGS, GLS, TRIM74, IL26, PARM1, SLC44A4, ID2,
RGS9BP, MRPS35, ATP4A, SOWAHA, STRA8, MIR4466, SHC1, PHF24, TOMM40L, B4GALT7, FAM226B, DHX40, SLC18A3, ZNF503, MEGF11, KAT7, TBX15, ARRDC4, CCDC13, NDUFA2, PRDM8, TBC1D23, TAPBP, MAP7D1, ODAD3,
ZNF853, CHRNA6, CREG1, LINC00910, RAD17, HOXB-AS3, SLC25A14, PRDM14, KDELR2, IFT52, NFIB, CLDN5, ITGAM, SYNDIG1L, CCDC13-AS1, SNAP29, KCNE1, ASTN2, DMGDH, SNHG1, UTF1, CALHM6, IRX5, FAM3B, DNM1P46,
UBN2, ACRBP, UNC93B1, S100A13, SLC17A8, EBPL, MST1, CBX7, FEZF1-AS1, ADORA2B, BLOC1S5-TXNDC5, CS, ICAM5, MSX2P1, HS3ST2, CADPS2, POU3F1, UIMC1, B4GALNT4, CLTRN, RINL, CAPZA2, EPHB2, UBOX5-AS1, OSBPL8,
CCDC61, RAB40A, ZDHHC9, MIR4469, ST8SIA5, LY6H, PDSS1, LRATD2, COMMD10, ST6GAL2, C1QTNF2, TMEM161B, POTEA, SP4, GMPR2, RTL1, TMEM102, PUSL1, TNN, TTC19, PRKX, IL17RD, FANCB, UCHL1, MOSPD2,
RPS4X, CFAP144P1, TMEM161B-DT, PRCD, TMEM200C, FOXO4, TMUB1, BMP7, IFIT5, ZC3H6, CPNE8, ZC3H13, LOC100499484, ZSWIM8, ELL3, C3orf22, PRKCG, GATA3, GOLGA6L7, AGBL4, SACS, EPHA1, OPRK1, EMC4, ZNF764,
REL, ALDH3B2, ALKBH7, LOC440461, P2RX1, CENPBD1P, IGFBPL1, POPDC1, LTBP1, NAF1, B3GALT5-AS1, ARAP3, JMJD1C-AS1, THBS2, SLC4A9, SPMIP6, SAMD4B, MYH14, PKNOX2, PTF1A, CTDSP2, ARHGAP40, CDKN2AIP, MYB, CDIP1,
DFFB, ZNF716, PRKAG2, ABCD2, ZNF503-AS2, NEURL2, UBOX5, C8orf82, TBC1D20, CALY, MAG, GPX4, UNC5D, NAPSB, USP11, MROH5, GSX1, LY6G5C, SBF2-AS1, COX10-DT, LOC440028, NHSL3, GAPDH, RFX1, KHDC3L,
CTF1, CBX6, POLR3K, SARS2, TOR4A, ADIPOR2, PLXNB2, TNFSF11, CD37, PSKH2, OSR2, RBM12B, SOWAHD, IRX4, RPRD1B, LGALSL, EPB41L3, GRSF1, BORCS6, NDUFAF8, NOXO1, SLC7A3, LINC00479, CD177, EPB41L4A,
ADGRV1, GMEB1, KCNIP2, LOC100506274, SDCCAG8, ANKRD63, AMMECR1, LDB3, ANKMY1, POU2F2, LARP1, JTB, HPCA, GPR37, EVA1B, SAMD11, COL15A1, H2AJ, ZNF671, DYNC2I1, TSHZ3, ARHGAP25, SH2D4B, STARD9, SLC25A17,
NDRG4, WWC2-AS2, BLCAP, FBXO31, SHC4, FST, DMXL2, RIPK3, SPRYD7, SUGP2, CCNO, PGAP4, CELF4, PRDM6, LTBP3, EEF2K, PNPLA6, CACNB4, COL25A1, OLFM3, TBK1, STX8, ECM1, ARHGEF26, DMAC2L,
C11orf86, DDT, ASCL4, RALYL, SPATA18, IMP3, MAP1S, SLC22A1, EYS, DPEP2, ALG13, PLA2R1, OGFRL1, SYTL1, GPR75, DDI1, PDGFD, RBPJ, ARID1B, WIPF2, NGEF, ODC1, ARHGEF17, ARF6, HOXD11,
SLC25A21, ONECUT3, MTMR1, ELP6, CCN5, KCNE3, UMODL1-AS1, AGAP3, LOC100505666, TRIO, NHS, NPBWR1, BCL11B, ATF1, SEMA6C, COL21A1, NDRG3, OOEP, SLC24A2, BLMH, SEC14L1, LOC148696, SMARCE1, LINC01630, RBM17,
SHISA3, TAS1R1, EMG1, FSTL5, ZNF575, DPP8, MIAT, CDK18, UNC5B, GRM5, NDUFS8, GNGT1, TMEM273, RCL1, CDC42EP5, SH2D6, FGF21, PJVK, PRKRA, ALDH1L1-AS1, HMOX2, RHOB, PALLD, FKTN, COL11A2,
SALL1, AVPR1A, PDK3, EGFL6, TNNI1, PSEN2, PRR5, SSBP2, OPRD1, TGFB2, LOC728392, TMEM198, LOC100128714, SLIT2, ACSL1, MS4A15, CDK6, INA, LOC100335030, BCR, KCNQ1DN, SHOX2, LRGUK, ACTL6B, ITGB7,
OBI1-AS1, SENP3, RLF, LINC00607, FAM229A, ASAP1, PLLP, MICU2, SEMA4B, CDC25B, SKP1, ENTREP1, H1-7, SPMIP5, APH1B, GABRB3, TNFRSF12A, SHROOM1, RNF208, TLE5, GPR62, KCNA7, RNF19A, RPL21, SHD,
LOC728637, OTX1, MON1A, MNMIP1, ANKRD17, DOCK1, SOX2, VEGFA, HOXA10, GLT1D1, PTGES3L, PTGES3L-AARSD1, BCOR, RAB5IF, LOC643542, HAPLN1, PPP1R14B, LFNG, ADCK1, SBK1, ANKMY2, PCDH10, SNAP25, PGP, THOC2,
NRK, SMCR8, PSMC1, OSGEPL1, LOC729506, MIR548O2, LYPD4, TEKT4, ZNF618, LTAP1, GNRHR2, FAM131B, KRTCAP3, POLR2F, ITIH2, WIZ, SCAND2P, KIF24, PLXNA2, FOXA2, TUBB6, KLHDC7A, NELFCD, DRD4, INSRR,
POLR3C, ZFR, TMEM63C, RNPEP, TIMM13, RNF151, PMS1, TRA, TRD, AFF4, CBX8, CLCC1, MYL10, CATSPERZ, DEF8, OCEL1, PLEKHA5, GUSBP4, MACC1, GPRC5A, KCNT2, MRPL54, MYO3B, C17orf58, LOC541467,
PDLIM7, CCDC178, TBL1Y, GP6, ZBED3, CRYGD, PLPPR1, KIF16B, COMP, PLPP2, CSAD, FOXJ3, VSIG8, RFPL2, LOC100507443, PIK3R5, MYO6, VWA5B2, TSPAN4, ZNF90, CPEB2, NKX6-2, TTC27, ZNF746, CCDC106,
NUP62CL, AIFM1, HOXB3, SMAD5, RABAC1, NKX2-5, RAB3GAP1, TUBA4A, METTL23, KEAP1, MSC, RAP1B, BASP1, WDR4, MALL, C2, GTF2I, NKAIN2, PLA2G4C, BTG3, GSTO2, DCT, BCKDHB, LILRA3, GBX2,
MCPH1, TLCD3A, GCLC, EBF3, ATRAID, DDX1, CCDC144CP, YBX3P1, PIERCE1, CFAP119, BCRP3, CDC42EP3, HPRT1, SPATA6L, CLPTM1L, PSD, KIAA1958, MAB21L2, SLC25A16, LRTOMT, NQO1, PYGO2, PPP1R3D, ARVCF, FLI1,
DDAH1, ANO8, OR8S1, RNASEH1, OGG1, THEMIS, ATP11B, PLPP6, GGACT, PIGG, CTCFL, CALCB, DPYSL2, CAPN9, MRPS27, CAMSAP3, LPP, CRYAA, CNOT2, BMP3, SMAD4, LIN7C, TRAC
